Organism: Macaca mulatta
Source: Gene Ontology annotations
Aspect: molecular function
Evidence codes: IEA electronic annotation

Genes annotated directly: enables, IEA (7):
- SLC38A9 (solute carrier family 38 member 9)
- SLC3A2 (solute carrier family 3 member 2)
- SLC43A1 (solute carrier family 43 member 1)
- SLC43A2 (solute carrier family 43 member 2)
- SLC7A4 (solute carrier family 7 member 4)
- SLC7A5 (solute carrier family 7 member 5)
- SLC7A8 (solute carrier family 7 member 8)

GO term: L-leucine transmembrane transporter activity
Enables the transfer of L-leucine from one side of a membrane to the other. L-leucine is 2-amino-4-methylpentanoic acid.
Identifier: GO:0015190
Parent terms: is a neutral L-amino acid transmembrane transporter activity; is a L-amino acid transmembrane transporter activity; is a branched-chain amino acid transmembrane transporter activity
